Set: FAM170B-AS1
Species: Homo sapiens
Database: Enrichr library lncHUB lncRNA Co-Expression
Set type: genes whose expression correlates most with the named gene across public RNA-seq samples
Resource: https://amp.pharm.mssm.edu/lnchub/

Genes (100):
HIRA, SLC27A6, IGSF1, NOD1, DUSP6, TCERG1L, DRC11, RTL5, SHE, ARMCX3, LCN10, LONRF2, VSTM4, AFF1, HHEX, FRMD3, SFTA3, SLC4A5, INHBB, LIPG, ZDHHC2, LCA5, ZNF486, DUOX2, PTCHD4,
WDR86, SLC39A10, PDE8B, RNF146, PRDM1, PBXIP1, DOCK9, ATP13A4, NKX2-1, FOXE1, ARMCX2, PLPP3, KCNAB1, PCSK2, GJA4, SERGEF, DAPK2, CRYGN, TMEM215, TRPC5, MXRA7, LMO3, CC2D2B, DHRS3, PBX3,
SHROOM4, PAX8, ITGA9, RSPH6A, CPQ, ECRG4, TG, ZBED2, KCNJ16, INPP5J, DUOX1, SPRING1, DUOXA1, ZCCHC12, TSHR, RXRG, LCN6, MGAT4C, LPCAT2, ECE1, AFAP1L2, SLC17A5, TENM1, APLP2, NPNT,
TSC22D1, NPC2, CTNNAL1, LCN12, MUC15, ENTPD1, GABRB2, SMIM10L2A, RAPGEF3, SNX25, SNX1, DTX4, BMAL1, RTL4, CTSB, FSCN2, SNX5, SH3BGRL2, TCTN3, ST6GAL2, TMEM243, ST3GAL1, ST3GAL5, PDE5A, LPAR5
